Organism: Mus musculus
Source: Gene Ontology annotations
Aspect: biological process
Evidence codes: IBA biological aspect of ancestor; IDA direct assay; IEA electronic annotation; IMP mutant phenotype; ISO sequence orthology; ISS sequence or structural similarity

Genes annotated directly (14):
- Hcn2 (hyperpolarization-activated, cyclic nucleotide-gated K+ 2): involved in, IEA; ISO
- Kcnk5 (potassium channel, subfamily K, member 5): acts upstream of or within, IDA PMID:20351106
- Kcnk9 (potassium channel, subfamily K, member 9): acts upstream of or within, IDA PMID:20351106; ISO | involved in, IBA
- Atp1a3 (ATPase, Na+/K+ transporting, alpha 3 polypeptide): involved in, IBA; ISO
- Hcn4 (hyperpolarization-activated, cyclic nucleotide-gated K+ 4): involved in, IEA; ISO
- Slc12a2 (solute carrier family 12, member 2): involved in, IMP (occurs in astrocyte of the cerebral cortex; occurs in cerebral cortex; part of cellular response to potassium ion) PMID:11940530
- Kcnq1 (potassium voltage-gated channel, subfamily Q, member 1): involved in, IMP (part of glucose metabolic process) PMID:19369585
- Kcnj1 (potassium inwardly-rectifying channel, subfamily J, member 1): involved in, IEA; ISS; IBA; ISO
- Kcnj8 (potassium inwardly-rectifying channel, subfamily J, member 8): involved in, IBA; ISO; IEA
- Slc12a7 (solute carrier family 12, member 7): involved in, IDA PMID:12657561
- Kcnj10 (potassium inwardly-rectifying channel, subfamily J, member 10): involved in, IBA; ISO
- Kcnj11 (potassium inwardly rectifying channel, subfamily J, member 11): involved in, IDA PMID:8630239; IBA; ISO; IEA; 1 more
- Atp1a1 (ATPase, Na+/K+ transporting, alpha 1 polypeptide): involved in, IBA; ISO; IEA
- Atp1b1 (ATPase, Na+/K+ transporting, beta 1 polypeptide): involved in, IMP (occurs in heart) PMID:19683723; IBA

Genes annotated directly: involved in, IBA; IEA; ISO (6):
Atp1a2, Atp1b2, Atp1b3, Kcnj2, Kcnj3, Kcnj5

Genes annotated directly: involved in, IBA (12):
- Kcnj12 (potassium inwardly-rectifying channel, subfamily J, member 12)
- Kcnj13 (potassium inwardly-rectifying channel, subfamily J, member 13)
- Kcnj16 (potassium inwardly-rectifying channel, subfamily J, member 16)
- Kcnj4 (potassium inwardly-rectifying channel, subfamily J, member 4)
- Atp4a (ATPase, H+/K+ exchanging, gastric, alpha polypeptide)
- Atp4b (ATPase, H+/K+ exchanging, beta polypeptide)
- Kcnj15 (potassium inwardly-rectifying channel, subfamily J, member 15)
- Kcnj14 (potassium inwardly-rectifying channel, subfamily J, member 14)
- Kcnj9 (potassium inwardly-rectifying channel, subfamily J, member 9)
- Atp1a4 (ATPase, Na+/K+ transporting, alpha 4 polypeptide)
- Kcnj6 (potassium inwardly-rectifying channel, subfamily J, member 6)
- Atp12a (ATPase, H+/K+ transporting, nongastric, alpha polypeptide)

Genes annotated directly: involved in, ISO (5):
- Kcnd3 (potassium voltage-gated channel, Shal-related family, member 3)
- Slc12a6 (solute carrier family 12, member 6)
- Kcnh2 (potassium voltage-gated channel, subfamily H (eag-related), member 2)
- Abcc9 (ATP-binding cassette, sub-family C member 9)
- Kcne2 (potassium voltage-gated channel, Isk-related subfamily, gene 2)

Complexes and other annotated entities (1):
- Inward rectifying potassium channel complex, Kir6.2-SUR1: involved in, ISS

GO term: potassium ion import across plasma membrane
The directed movement of potassium ions from outside of a cell, across the plasma membrane and into the cytosol.
Identifier: GO:1990573
Parent terms: is a potassium ion transmembrane transport; is a inorganic cation import across plasma membrane
